Organism: Rattus norvegicus
Source: Alliance of Genome Resources disease annotations
Evidence codes: IDA direct assay; IEA electronic annotation; IEP expression pattern

Associated genes (35):
- Prss2l1 (protease, serine, 2 like 1): implicated via orthology, IEA based on PRSS1 (Hsa), PRSS2 (Hsa)
- Gli1 (GLI family zinc finger 1): marker, IEP PMID:24782623
- Ager (advanced glycosylation end product-specific receptor): marker via orthology, IEA based on AGER (Hsa)
- Ptch1 (patched 1): marker, IEP PMID:24782623
- Tgfb1 (transforming growth factor, beta 1): marker, IEP PMID:26645248
- Prss3 (serine protease 3): implicated via orthology, IEA based on PRSS1 (Hsa), PRSS2 (Hsa)
- Try5 (trypsin 5): implicated via orthology, IEA based on PRSS1 (Hsa), PRSS2 (Hsa)
- Apoa4 (apolipoprotein A4): marker via orthology, IEA based on APOA4 (Hsa)
- Nqo1 (NAD(P)H quinone dehydrogenase 1): marker, IEP PMID:22359633
- Cftr (CF transmembrane conductance regulator): implicated via orthology, IEA based on CFTR (Hsa)
- Ctrc (chymotrypsin C): implicated via orthology, IEA based on CTRC (Hsa)
- Prss2 (protease, serine, 2): implicated via orthology, IEA based on PRSS1 (Hsa), PRSS2 (Hsa)
- Cbs (cystathionine beta synthase): marker, IEP PMID:27778022
- Ca1 (carbonic anhydrase 1): implicated via orthology, IEA based on CA1 (Hsa)
- Bmi1 (BMI1 proto-oncogene, polycomb ring finger): marker via orthology, IEA based on BMI1 (Hsa)
- Il1b (interleukin 1 beta): implicated via orthology, IEA based on IL1B (Hsa)
- Rnf2 (ring finger protein 2): marker via orthology, IEA based on RNF2 (Hsa)
- Ngf (nerve growth factor): marker, IEP PMID:16098667
- Bad (BCL2-associated agonist of cell death): marker, IEP PMID:22549003
- Jag1 (jagged canonical Notch ligand 1): marker via orthology, IEA based on JAG1 (Hsa)
- Reg1a (regenerating family member 1 alpha): marker via orthology, IEA based on REG1A (Hsa) | marker, IEP PMID:12764608
- Try10 (trypsin 10): implicated via orthology, IEA based on PRSS1 (Hsa), PRSS2 (Hsa)
- Col1a1 (collagen type I alpha 1 chain): implicated, IDA PMID:21926544
- Ca2 (carbonic anhydrase 2): implicated via orthology, IEA based on CA2 (Hsa)
- Prss1 (serine protease 1): implicated via orthology, IEA based on PRSS1 (Hsa)
- Reg3b (regenerating family member 3 beta): implicated, IDA PMID:10505754 | marker, IEP PMID:12764608
- Spink1 (serine peptidase inhibitor, Kazal type 1): implicated, IDA PMID:19904222; IDA PMID:22173919 | implicated via orthology, IEA based on SPINK1 (Hsa) | marker, IEP PMID:12123090
- Ngfr (nerve growth factor receptor): marker via orthology, IEA based on NGFR (Hsa)
- Prss3b (protease, serine, 3B): implicated via orthology, IEA based on Prss3b (Mmu)
- Spink1l (serine peptidase inhibitor, Kazal type 1-like): implicated via orthology, IEA based on SPINK1 (Hsa)
- Ifng (interferon gamma): marker, IEP PMID:11345142
- Smo (smoothened, frizzled class receptor): marker, IEP PMID:24782623
- LOC102554637 (anionic trypsin-2-like): implicated via orthology, IEA based on PRSS1 (Hsa), PRSS2 (Hsa)
- Dll1 (delta like canonical Notch ligand 1): marker via orthology, IEA based on DLL1 (Hsa)
- Cygb (cytoglobin): marker, IEP PMID:14647402

Further genes annotated to more specific terms (2):
RT1-B RT1-Bb

Disease: chronic pancreatitis
A pancreatitis that is characterized by long-term inflamation of the pancreas.
Identifier: DOID:0051065
Parent terms: is a pancreatitis
Child terms with annotated genes: autoimmune pancreatitis (3)
